Organism: Homo sapiens
Source: Harmonizome dataset GeneSigDB Published Gene Signatures
Set type: PubMedID
Association: gene-PubMedID associations by PubMedID of publication reporting gene signature
Measurement: association by data aggregation

Genes (226):
YWHAZ, RND2, RPL10, TRAM1, MAPK7, TP53BP1, CLIP1, FASN, IFI27, NTRK2, KLF10, UBE2A, IGFBP2, NME4, ERCC5, NOTCH1, PIK3R1, RAN, RPS6KA3, LIF, MAPK6, HLA-DRA, SEMA4D, GRK2, TNR,
IFIT5, BCL2L2, ADSL, RHOB, GBP2, MELK, CCNB1, RPS9, SERPINB1, ERBB2, ATM, MAPK13, TYROBP, CHL1, INSIG1, TFDP1, EIF3B, AKAP1, IGFBP5, MYO9B, SFSWAP, KLF6, HLA-DMA, AKT2, SRRM2,
RARG, FLT1, MXD4, PRMT1, CKS2, RND1, GRSF1, MAFG, IFNGR2, SP100, TJP1, VEGFB, SRPK2, CLPP, NTRK3, SMG1, POU2F1, RBL2, ITSN1, GNAI3, GDF15, KRT7, TEK, HDGF, SORL1,
CDK8, CTNNA2, TIMP1, PLXNB1, RBM6, ITGA6, CELSR2, SFRP2, OSTF1, ING1, DST, CHD3, NT5E, TUBA1B, L1CAM, SMO, IGFBP3, TUBG1, TFDP2, RASSF7, PASK, CSE1L, PRKDC, MAP3K5, RND3,
ERBB3, PKN1, AKAP12, HLA-DOA, PCNA, PFDN5, FGFR2, OSMR, TGFB2, GNA11, XPC, CASP9, LRRC14, ADA, SEPTIN2, STK38, KRT1, NME1, STAM, FEZ1, GABBR1, AFF3, FGFR3, TDG, COL3A1,
PTPRS, FASTK, NCAM1, KPNA3, CDKL5, IL13, NTF3, AKT3, AREG, MMP14, ITGB7, NCOR2, AIF1, PLPP3, SOCS3, XRCC1, CDC16, CASP4, FN1, NOTCH4, CDK18, NF2, AHR, CTNNB1, CSF1R,
HMMR, TESK1, ITGA7, DAPK1, MERTK, ACY1, FGF7, RHOA, GNAI1, XRCC6, IFI30, DSC1, PCDH1, RFX5, TRAF6, WEE1, CENPF, EEF2, CDK2AP1, IRF3, ACAN, NTHL1, NFKBIA, PIN1, MCM2,
TIMP3, HSPG2, CD200, CDH13, RXRB, GLG1, BTG2, CHI3L2, ZNF197, GLIPR1, CLK3, PTK2, FGFR1, CYFIP2, MYL2, FCGR2A, FAU, RAD51, CDK9, PPP2R5A, ITGB1, SOCS2, RPSA, VEGFA, PTCH1,
NOLC1, CRKL, ADCYAP1R1, ADD3, IL1RAP, VIM, TIMP2, C5, PTBP1, NME3, STAT3, LDHA, FCGR3B, NTN3, BMP2, MYCN, CD302, SLK, ERBB4, NUMA1, KHSRP, RAC1, RCC1, S100A4, RFC2,
ITGA9

Gene list: 14583454-TableS1
Study: PMID:14583454
Link: http://genesigdb.org/genesigdb/signaturedetail.jsp?signatureId=14583454-TableS1
